positive regulation of nuclear mRNA surveillance of meiosis-specific transcripts
Candidozyma auris, Gene Ontology annotations

Any process that activates or increases the frequency, rate or extent of degradation of meiosis-specific nuclear transcribed transcripts during vegetative growth, by a mechanism that requires determinant of selective removal (DSR) sequences in the targeted mRNAs and involves a YTH family protein.

Identifier: GO:0120272
Synonyms: positive regulation of nuclear-transcribed mRNA catabolic process, meiosis-specific transcripts
Parent terms: is a positive regulation of mRNA catabolic process; is a regulation of nuclear mRNA surveillance of meiosis-specific transcripts
Regulates: positively regulates nuclear mRNA surveillance of meiosis-specific transcripts
Aspect: biological process
Evidence codes: IEA electronic annotation

Genes annotated directly (1):
- B9J08_001138: acts upstream of or within, IEA
